Organism: Rattus norvegicus
Source: Gene Ontology annotations
Aspect: molecular function
Evidence codes: IEA electronic annotation

Genes annotated directly (1):
- Trmt44 (tRNA methyltransferase 44): enables, IEA

GO term: tRNA(Ser) (uridine(44)-2'-O-ribose)-methyltransferase activity
Catalysis of the reaction: Catalysis of the reaction: S-adenosyl-L-methionine + uridine44 in tRNASer = 2'-O-methyluridine44 in tRNASer + H+ + S-adenosyl-L-homocysteine.
Identifier: GO:0141101
Synonyms: tRNA(Ser) (uracil(44)-2'-O-)-methyltransferase activity; tRNA(Ser) (uridine(44)-2'-O-)-methyltransferase activity
Parent terms: is a tRNA (uridine) methyltransferase activity
